Relations of Homo sapiens OSGEPL1 in curated interaction databases, through Pathway Commons

OSGEPL1 interacts with API5 (IntAct/BioGRID) [PMID 30021884]; ATF2 (BIND) [PMID 15546613]; CD3D (BioGRID) [PMID 33961781]; CTNNB1 (BIND) [PMID 15735679]; E2F1 (BIND) [PMID 11799067, 15619620]; E2F3 (BIND) [PMID 11799067]; E2F4 (BIND) [PMID 11799067, 15525513, 15782160]; ESR1 (BIND) [PMID 15345050]; FLI1 (BIND) [PMID 16007217]; FOXO3 (BIND) [PMID 15688014]; HIF1A (BIND) [PMID 15780936]; JUN (BIND) [PMID 15546613]; KIF14 (BioGRID) [PMID 31586073]; LYN (BioGRID) [PMID 35831314]; MBD1 (BIND) [PMID 14633992]; MBD2 (BIND) [PMID 14633992]; MBD3 (BIND) [PMID 14633992]; MCOLN2 (BioGRID) [PMID 33961781]; MECP2 (BIND) [PMID 14633992]; MYC (BIND) [PMID 15780936]; POLR2A (BIND) [PMID 15899964]; RBL2 (BIND) [PMID 15525513]; SP1 (BIND) [PMID 15780936]; TAF1 (BIND) [PMID 15899964, 15988478]; TP53 (BIND) [PMID 15780936, 16009130].
OSGEPL1 interacts with UQCRFS1 (BioGRID) [PMID 33961781].